# RNA binding

Organism: Schizosaccharomyces pombe
Source: Gene Ontology annotations
Aspect: molecular function
Evidence codes: EXP inferred from experiment; IBA biological aspect of ancestor; IDA direct assay; IEA electronic annotation; IPI physical interaction; ISM sequence model; ISO sequence orthology; ISS sequence or structural similarity; NAS non-traceable author statement; TAS traceable author statement

Binding to an RNA molecule or a portion thereof.

Genes annotated directly (33):
- nrd1 (RNA-binding protein Nrd1): enables, IDA PMID:23770370; IEA
- pno1 (KH domain RNA-binding protein Pno1): enables, IEA; ISO
- pfh1 (DNA repair and recombination protein): enables, IDA PMID:30053106
- tif51 (translation elongation factor eIF5A): enables, IEA; ISO
- prp16 (ATP-dependent RNA helicase Prp16): enables, IDA PMID:28231281; IBA
- mrd1 (RNA-binding protein Mrd1): enables, IEA; ISO; IBA
- prf1 (RNA polymerase II-associated Paf1 complex protein): enables, IPI with prf1 PMID:32366382
- rpm1 (3' ssRNA-specific 3'-to-5' exonuclease): enables, IEA; ISS
- atf1 (Atf-CREB family transcription factor Atf1): enables, IDA PMID:7518718
- gar2 (nucleolin): enables, TAS PMID:9693363; IEA
- rpb2 (DNA-directed RNA polymerase II subunit Rpb2): enables, IDA PMID:9988759
- crp79 (poly(A)-binding protein Crp79): enables, IDA (has input eng2) PMID:20531409; IDA (has input mpf1) PMID:20531409; IDA (has input mug110) PMID:20531409; IEA
- prp45 (mRNA splicing protein Prp45): enables, IDA PMID:26292707
- ddx27 (ATP-dependent RNA helicase DDX27): enables, NAS
- tsn1 (translin): contributes to, IDA PMID:16043634 | enables, IEA
- swi6 (heterochromatin (HP1) family chromodomain protein Swi6): enables, IDA PMID:19111658; EXP PMID:22683269; IDA PMID:22683269
- dri1 (RNA-binding protein involved in heterochromatin assembly Dri1): enables, EXP (has input SO:0001905) PMID:33693625; IEA
- snp27 (U4/U5/U6 small nuclear ribonucleoprotein complex subunit): enables, NAS
- cid1 (terminal uridylyltransferase Cid1): enables, IDA PMID:22751018
- seb1 (poly(A)site selection protein Seb1): enables, IDA PMID:27401558; IDA (part of termination of RNA polymerase II transcription) PMID:28367989; IEA
- slr1 (RNA-binding protein): enables, IBA; IEA
- tif512 (translation elongation and termination factor eIF5A): enables, IEA; ISO
- dcp2 (mRNA-decapping complex catalytic subunit Dcp2): contributes to, IDA PMID:27183195 | enables, IEA
- zfs1 (zinc finger protein): enables, EXP PMID:29084823
- SPOM_SPBC28E12.02 (BICC1 family RNA-binding protein): enables, ISM
- mmi1 (YTH family RNA-binding protein Mmi1): enables, IDA PMID:29695507; IEA
- set1 (histone H3-K4 methyltransferase Set1): enables, IEA; ISS
- pxr1 (PINX1 family ribosome biogenesis protein): enables, ISM
- trt1 (telomerase reverse transcriptase Trt1): enables, IPI with ter1 PMID:18157152
- cwf15 (protein Cwf15): enables, IDA PMID:11884590; IBA
- SPOM_SPBC1604.16C (G-patch type RNA-binding protein): enables, ISM
- dcp1 (mRNA-decapping complex regulatory subunit Dcp1): contributes to, IDA PMID:27183195
- ani1 (FKBP-type peptidyl-prolyl cis-trans isomerase): enables, EXP PMID:36423630

Genes annotated directly: enables, IEA (153):
ago1, ath1, bpb1, cbc1, cbc2, cbf5, cca1, cca2, cip1, cip2, csl4, ctf1, cwf2, cwf29, cwf5, cxr1, dbp10, deg1, dis3, dis32, edc3, frs1, gem6, gem7, hrb1,
imp3, lsm1, lsm2, lsm4, lsm8, mde7, mis3, mlo3, moe1, mot2, mpf1, mpf2, mrm1, mrp5, mrpl1, mrpl40, msa1, msi2, msl1, mtl1, mtr4, mug28, naa38, nab3, nam9,
nhp2, nop2, nop4, nxt3, pab2, pabp, pan3, pla1, pof8, pop4, ppk26, pro2, prp2, prp24, puf1, puf2, puf3, puf4, puf5, puf6, pus1, pus2, pus3, pus4, pus7,
pus9, rbm8, rml2, rna15, rnc1, rnh201, rnp24, rns1, rpl26, rps1501, rps1502, rps1801, rps1802, rps2, rps3, rps401, rps402, rps403, rps5, rps502, rps901, rps902, rsm19, rsm7, sap14,
sap49, sap61, sce3, scw1, ski2, sla1, smb1, smd2, sme1, spo5, SPOM_SPAC222.18, SPOM_SPAC22E12.02, SPOM_SPBC11C11.01, SPOM_SPBC365.04C, SPOM_SPBC609.01, SPOM_SPCC126.11C, SPOM_SPCC576.06C, SPOM_SPCC737.07C, spp42, srp1, srp2, srp68, sts5, sum2, sws2,
tad1, tan1, tcg1, tho4, tif11, tif1102, tif211, tif301, tif302, tif303, tif307, tif45, tif452, tif471, tma20, trm1, trm401, trm402, uaf2, upf2, usp101, usp102, usp107, usp108, usp109,
vgl1, vip1, yth1

Genes annotated directly: enables, IBA (69):
prp40, brx1, sec63, drs1, rrp1402, rpl1102, brr2, sen1, rpl22, gih35, rrp12, hrr1, SPOM_SPBP4H10.16C, ebp2, dbl8, wbp4, dhx29, air1, sum1, SPOM_SPBC4.02C, cti1, rps1002, rpl302, sui1, rpl13,
mrps9, rrp46, dna2, exo2, rrp41, hrs1, cwf11, mni1, ucp12, tri1, gpl1, prp43, msn5, spf30, dre4, rpl402, rae1, rpl1101, prp22, whi2, rps1001, rpl301, SPOM_SPCC306.07C, dhp1, rpl6,
rps1601, esf1, bms1, ysh1, rpp1, mtr3, rpl401, mex67, rps1602, nog1, mrpl7, tfx1, dhx37, pir2, tsr1, dcr1, rrp14, cdc28, nup189

Genes annotated directly: enables, IEA; IBA (42):
rpl102, naf1, cwf22, rlp7, cft2, rpl1901, rpl3001, rpl701, SPOM_SPAC8F11.04, nop9, SPOM_SPCC1827.05C, fib1, rpl702, rpl14, smd3, upf1, nop12, rrp4, snu13, nop8, sgd1, rpl8, nan1, mug24, SPOM_SPAC1B3.08,
smd1, SPOM_SPAC30D11.14C, esf2, rpl3002, smf1, rbm10, pci2, rpl101, lsm6, rpl1902, sap114, csx1, oga1, mei2, rrp40, uap2, rmn1

Genes annotated directly: enables, ISO (6):
has1 lcp5 leo1 mti2 nob1 ntr1

Genes annotated directly: enables, ISS (6):
tma23, sap145, SPOM_SPAC6F6.19, sap62, SPOM_SPBC215.06C, mrps28

Genes annotated directly: enables, NAS; IEA (6):
rsd1 SPOM_SPBC428.12C yme2 SPOM_SPAC25G10.01 rct1 nip7

Genes annotated directly: contributes to, IBA | enables, IEA (4):
smg1, lsm5, lsm3, lsm7

Complexes and other annotated entities (3):
- LSM2-8 complex: enables, NAS PMID:32518066
- Nucleolar exosome complex: enables, NAS PMID:29906447
- MEX67-NXT1 mRNA nuclear export factor complex: enables, NAS PMID:14963046

Further genes annotated to more specific terms (171):
arb2, arp8, asc1, bmc1, byr3, cbc3, chp1, cid13, clr4, ctu1, ctu2, cwf10, dbp2, dbp3, dbp5, dia4, dip2, ebs1, elp1, elp5, enp1, erb1, erf1, eri1, est1,
fal1, frs2, gar1, hnt3, imp4, irs1, ism1, krs1, lea1, los1, luc7, mcm4, mcm6, mcm7, mkt1, mra1, mrp17, mrp4, mrpl12, mrpl16, mrpl19, mrpl23, mrpl3, mrpl38, mrpl6,
mse1, msf1, msk1, nab2, nhm1, nop10, nop14, nop56, nop58, pac1, pcf11, pmt1, pop100, pop5, ppp1, ppr1, ppr4, ppr5, ppr6, prh1, prp10, prp12, prp28, prp39, pwp2,
rmp1, rna14, rna4, rpf1, rpf2, rpl1201, rpl1202, rpl1601, rpl1602, rpl1603, rpl2301, rpl2302, rpl2401, rpl2402, rpl2501, rpl2502, rpl35, rpl35A02, rpl3702, rpl3703, rpl501, rpl502, rpl801, rpl802, rpl803,
rpl901, rpl902, rpp0, rps2601, rps2602, rqc2, rrp16, rrp17, rrp42, rrp43, rrp45, rrp5, rrp6, rrp9, rsm18, sde2, sec65, sfc2, slm5, slu7, slx9, sof1, SPOM_SPAC1B9.03C, SPOM_SPAC1F12.06C, SPOM_SPAC29A4.06C,
SPOM_SPAC458.02C, SPOM_SPAC4G8.09, SPOM_SPBPB7E8.02, spt5, srp14, srp21, srp54, srp72, srs1, ssb1, ste13, sua5, sum3, tas3, tho2, tif212, tif213, tif310, tor2, trm10, trm6, trm734, trm8, trm9, tuf1,
uap56, upf3, usp103, utp10, utp11, utp13, utp14, utp15, utp16, utp20, utp22, utp23, utp25, utp3, utp4, utp5, utp6, utp7, utp8, vts1, zta1

Identifier: GO:0003723
Parent terms: is a nucleic acid binding
Child terms with annotated genes: tRNA binding (32); RNA cap binding (8); double-stranded RNA binding (9); single-stranded RNA binding (32); mRNA binding (111); 7S RNA binding (6); snRNA binding (20); rRNA binding (52); snoRNA binding (37); ribonuclease P RNA binding (2); RNA stem-loop binding (2); pre-mRNA binding (10); regulatory RNA binding (3); pumilio-response element binding (1); telomerase RNA binding (7); lncRNA binding (6); GU repeat RNA binding (1)
